PMC5768349 F4
Homo sapiens, Enrichr library PFOCR Pathways 2023

Study: PMC5768349
Set type: genes read from a pathway figure of a published paper
Resource: https://pfocr.wikipathways.org/

Genes (32):
ADSS2 BSN CACNB1 CACNB4 CCND1 CDH2 CGB3 CP DCN E2F7 EGR1 ELAVL1 GIP KLF7 NT5DC3 P2RX1 PLAG1 PPIC PROM1 RARA RET SIK1 SLC7A11 SNRK SOX1
SOX11 SOX4 TCF4 TGFBI TMSB15A VPREB3 WNT3A
